ubiquitin-specific protease activity
Homo sapiens, Harmonizome dataset GO Molecular Function Annotations 2015

Catalysis of the thiol-dependent hydrolysis of a peptide bond formed by the C-terminal glycine of ubiquitin. (Gene Ontology, GO_0004843)

Link: http://amigo.geneontology.org/amigo/term/GO:0004843
Set type: molecular function

Genes (87):
- USP19 (ubiquitin specific peptidase 19)
- OTUD7A (OTU deubiquitinase 7A)
- ATXN3 (ataxin 3)
- USP34 (ubiquitin specific peptidase 34)
- BAP1 (BRCA1 associated deubiquitinase 1)
- EIF3F (eukaryotic translation initiation factor 3 subunit F)
- USP17L20 (ubiquitin specific peptidase 17 like family member 20)
- USP17L13 (ubiquitin specific peptidase 17 like family member 13)
- OTUD5 (OTU deubiquitinase 5)
- UCHL5 (ubiquitin C-terminal hydrolase L5)
- USP2 (ubiquitin specific peptidase 2)
- OTUD7B (OTU deubiquitinase 7B)
- MYSM1 (Myb like, SWIRM and MPN domains 1)
- USP16 (ubiquitin specific peptidase 16)
- USP15 (ubiquitin specific peptidase 15)
- USP48 (ubiquitin specific peptidase 48)
- USP51 (ubiquitin specific peptidase 51)
- USP6 (ubiquitin specific peptidase 6)
- USP10 (ubiquitin specific peptidase 10)
- USP17L11 (ubiquitin specific peptidase 17 like family member 11)
- TNIP1 (TNFAIP3 interacting protein 1)
- USP24 (ubiquitin specific peptidase 24)
- USP20 (ubiquitin specific peptidase 20)
- USP8 (ubiquitin specific peptidase 8)
- USP17L21 (ubiquitin specific peptidase 17 like family member 21)
- USP22 (ubiquitin specific peptidase 22)
- OTUD1 (OTU deubiquitinase 1)
- USP28 (ubiquitin specific peptidase 28)
- USP42 (ubiquitin specific peptidase 42)
- USP46 (ubiquitin specific peptidase 46)
- UCHL1 (ubiquitin C-terminal hydrolase L1)
- ZRANB1 (zinc finger RANBP2-type containing 1)
- USP17L18 (ubiquitin specific peptidase 17 like family member 18)
- USP17L17 (ubiquitin specific peptidase 17 like family member 17)
- JOSD2 (Josephin domain containing 2)
- USP21 (ubiquitin specific peptidase 21)
- USP17L19 (ubiquitin specific peptidase 17 like family member 19)
- USP1 (ubiquitin specific peptidase 1)
- OTUD3 (OTU deubiquitinase 3)
- USP17L22 (ubiquitin specific peptidase 17 like family member 22)
- USP49 (ubiquitin specific peptidase 49)
- VCPIP1 (valosin containing protein interacting protein 1)
- USP11 (ubiquitin specific peptidase 11)
- USP44 (ubiquitin specific peptidase 44)
- USP29 (ubiquitin specific peptidase 29)
- USP17L2 (ubiquitin specific peptidase 17 like family member 2)
- USP18 (ubiquitin specific peptidase 18)
- USP9Y (ubiquitin specific peptidase 9 Y-linked)
- OTUD4 (OTU deubiquitinase 4)
- USP33 (ubiquitin specific peptidase 33)
- USP4 (ubiquitin specific peptidase 4)
- USP26 (ubiquitin specific peptidase 26)
- USP14 (ubiquitin specific peptidase 14)
- USP7 (ubiquitin specific peptidase 7)
- USP9X (ubiquitin specific peptidase 9 X-linked)
- USP17L5 (ubiquitin specific peptidase 17 like family member 5)
- TNFAIP3 (TNF alpha induced protein 3)
- USP40 (ubiquitin specific peptidase 40)
- USP25 (ubiquitin specific peptidase 25)
- USP30 (ubiquitin specific peptidase 30)
- YOD1 (YOD1 deubiquitinase)
- USP32 (ubiquitin specific peptidase 32)
- USP45 (ubiquitin specific peptidase 45)
- USP38 (ubiquitin specific peptidase 38)
- OTULIN (OTU deubiquitinase with linear linkage specificity)
- UCHL3 (ubiquitin C-terminal hydrolase L3)
- USP17L10 (ubiquitin specific peptidase 17 like family member 10)
- USP35 (ubiquitin specific peptidase 35)
- COPS5 (COP9 signalosome subunit 5)
- USP17L12 (ubiquitin specific peptidase 17 like family member 12)
- USP13 (ubiquitin specific peptidase 13)
- USP37 (ubiquitin specific peptidase 37)
- USP43 (ubiquitin specific peptidase 43)
- USP31 (ubiquitin specific peptidase 31)
- USP36 (ubiquitin specific peptidase 36)
- STAMBP (STAM binding protein)
- OTUB1 (OTU deubiquitinase, ubiquitin aldehyde binding 1)
- USP3 (ubiquitin specific peptidase 3)
- USP47 (ubiquitin specific peptidase 47)
- UFD1 (ubiquitin recognition factor in ER associated degradation 1)
- OTUB2 (OTU deubiquitinase, ubiquitin aldehyde binding 2)
- BRCC3 (BRCA1/BRCA2-containing complex subunit 3)
- USP12 (ubiquitin specific peptidase 12)
- OTUD6A (OTU deubiquitinase 6A)
- CYLD (CYLD lysine 63 deubiquitinase)
- ATXN3L (ataxin 3 like)
- USP5 (ubiquitin specific peptidase 5)
